# vulvitis

Organism: Homo sapiens
Source: Harmonizome dataset DISEASES Text-mining Gene-Disease Association Evidence Scores
Set type: disease
Association: gene-disease associations from automated text-mining of biomedical literature
Measurement: association by text-mining

Genes (11):
NXN, SYN3, PAF1, PPARGC1B, CR2, GYPC, HSF4, B4GALT5, CD79A, ELANE, DECR1
